Set: regulation of intracellular mRNA localization (GO:1904580)
Species: Drosophila melanogaster
Database: FlyEnrichr library GO Biological Process GeneRIF Predicted zscore
Set type: genes predicted for the term from their co-expression with genes already linked to it

Genes (24):
- ADD1 (ADD domain-containing protein 1)
- Cenp-C (Centromeric protein-C)
- chif (chiffon)
- DCP2 (Decapping protein 2)
- disp (dispatched)
- dx (deltex)
- E(bx) (Enhancer of bithorax)
- fs(1)h (female sterile (1) homeotic)
- Girdin (girdin)
- H (Hairless)
- hang (hangover)
- hop (hopscotch)
- Mi-2 (Mi-2)
- msl-1 (male-specific lethal 1)
- nito (spenito)
- Nup153 (Nucleoporin 153kD)
- pds5 (precocious dissociation of sisters 5)
- Polr2A (RNA polymerase II subunit A)
- Ptp69D (Protein tyrosine phosphatase 69D)
- Rme-8 (Receptor mediated endocytosis 8)
- Sfmbt (Scm-related gene containing four mbt domains)
- sl (small wing)
- ssp2 (short spindle 2)
- Tlk (Tousled-like kinase)
